DISP2 (Homo sapiens): relations recorded in curated interaction databases

DISP2 interacts with DDX39A (BioGRID) [PMID 32393512]; TOP3B (BioGRID) [PMID 35748872]; VIRMA (BioGRID) [PMID 29507755].